Structure: psoas muscle
Species: Mus musculus
Database: Alliance of Genome Resources curated wild-type expression
Identifier: EMAPA:36157
Parent terms: is a axial muscle; is a pelvic girdle muscle; is a upper leg muscle
Child terms with annotated genes: psoas major (2); psoas minor (2)
Aspect: anatomical structure

Genes expressed here (2):
- Myh7b (myosin, heavy chain 7B, cardiac muscle, beta): (TS22, RNA in situ) PMID:22422726
- Ca9 (carbonic anhydrase 9): (TS28, immunohistochemistry) PMID:15385577

Further genes annotated to more specific terms (2):
- Chrng (cholinergic receptor, nicotinic, gamma polypeptide)
- Pygm (muscle glycogen phosphorylase)
